Organism: Gallus gallus
Source: Gene Ontology annotations
Aspect: biological process
Evidence codes: IEA electronic annotation

Genes annotated directly: involved in, IEA (9):
- GRK2 (G protein-coupled receptor kinase 2)
- GRK5 (G protein-coupled receptor kinase 5)
- P19851
- TACR1
- A0A8V1A9R6
- TACR2
- TAC1 (tachykinin precursor 1)
- P19850
- TACR3

GO term: tachykinin receptor signaling pathway
A G protein-coupled receptor signaling pathway initiated by tachykinin binding to its receptor on the surface of a target cell, and ending with the regulation of a downstream cellular process. Tachykinin is a short peptide with the terminal sequence (Phe-X-Gly-Leu-Met-NH2).
Identifier: GO:0007217
Synonyms: tachykinin signalling pathway
Parent terms: is a G protein-coupled receptor signaling pathway
